Organism: Aspergillus nidulans FGSC A4
Source: Gene Ontology annotations
Aspect: molecular function
Evidence codes: IBA biological aspect of ancestor; IDA direct assay; IEA electronic annotation

Genes annotated directly (2):
- ANIA_04717: enables, IBA; IEA
- pkaA: enables, IDA PMID:11156981; IBA; IEA

GO term: cAMP-dependent protein kinase activity
cAMP-dependent catalysis of the reaction: ATP + a protein = ADP + a phosphoprotein.
Identifier: GO:0004691
Synonyms: 3',5' cAMP-dependent protein kinase activity; 3',5'-cAMP-dependent protein kinase activity; adenosine 3',5'-cyclophosphate-dependent protein kinase activity; cAMP-dependent protein kinase, intrinsic catalyst activity; cyclic AMP-dependent protein kinase activity
Parent terms: is a cyclic nucleotide-dependent protein kinase activity
